Organism: Homo sapiens
Source: Enrichr library lncHUB lncRNA Co-Expression
Set type: genes whose expression correlates most with the named gene across public RNA-seq samples
Resource: https://amp.pharm.mssm.edu/lnchub/

Genes (100):
- THSD1 (thrombospondin type 1 domain containing 1)
- BNC1 (basonuclin zinc finger protein 1)
- BICD2 (BICD cargo adaptor 2)
- CDSN (corneodesmosin)
- IL36RN (interleukin 36 receptor antagonist)
- KLC3 (kinesin light chain 3)
- IL36G (interleukin 36 gamma)
- CLCA2 (chloride channel accessory 2)
- TENT5B (terminal nucleotidyltransferase 5B)
- PKP1 (plakophilin 1)
- SACK1C (scaffolding CK1 anchoring protein C)
- RNASE7 (ribonuclease A family member 7)
- GJB6 (gap junction protein beta 6)
- SPRR1A (small proline rich protein 1A)
- LCE3E (late cornified envelope 3E)
- ZNF185 (zinc finger protein 185 with LIM domain)
- KRT3 (keratin 3)
- SOX15 (SRY-box transcription factor 15)
- DSG1 (desmoglein 1)
- SACK1G (scaffolding CK1 anchoring protein G)
- CSNK1A1L (casein kinase 1 alpha 1 like)
- BPIFC (BPI fold containing family C)
- SFN (stratifin)
- KRT6A (keratin 6A)
- DSG3 (desmoglein 3)
- MEAK7 (MTOR associated protein MEAK7)
- RNF222 (ring finger protein 222)
- ALOXE3 (arachidonate epidermal lipoxygenase 3)
- SDR9C7 (short chain dehydrogenase/reductase family 9C member 7)
- SPRR2B (small proline rich protein 2B)
- LYPD5 (LY6/PLAUR domain containing 5)
- TMEM154 (transmembrane protein 154)
- USP17L7 (ubiquitin specific peptidase 17 like family member 7)
- SULT2B1 (sulfotransferase family 2B member 1)
- LCE3D (late cornified envelope 3D)
- HTR7 (5-hydroxytryptamine receptor 7)
- KRT14 (keratin 14)
- DSP (desmoplakin)
- LTB4R2 (leukotriene B4 receptor 2)
- KCTD11 (potassium channel tetramerization domain containing 11)
- RHOD (ras homolog family member D)
- KRT6B (keratin 6B)
- LYPD3 (LY6/PLAUR domain containing 3)
- SERPINB5 (serpin family B member 5)
- FABP5 (fatty acid binding protein 5)
- GSDMA (gasdermin A)
- PSORS1C1 (psoriasis susceptibility 1 candidate 1)
- DUX4 (double homeobox 4)
- CDH3 (cadherin 3)
- IPPK (inositol-pentakisphosphate 2-kinase)
- DUSP14 (dual specificity phosphatase 14)
- PLA2G4E (phospholipase A2 group IVE)
- TM4SF19 (transmembrane 4 L six family member 19)
- GJB5 (gap junction protein beta 5)
- SACK1B (scaffolding CK1 anchoring protein B)
- SLC10A6 (solute carrier family 10 member 6)
- SPRR2G (small proline rich protein 2G)
- TRPV3 (transient receptor potential cation channel subfamily V member 3)
- GSDMC (gasdermin C)
- SPRR2A (small proline rich protein 2A)
- POTEC (POTE ankyrin domain family member C)
- TUBA4A (tubulin alpha 4a)
- KRT6C (keratin 6C)
- SBSN (suprabasin)
- KLK9 (kallikrein related peptidase 9)
- SPRR2D (small proline rich protein 2D)
- GJB3 (gap junction protein beta 3)
- PGLYRP4 (peptidoglycan recognition protein 4)
- IFFO2 (intermediate filament family orphan 2)
- KRT16 (keratin 16)
- KRT73 (keratin 73)
- ADGRF4 (adhesion G protein-coupled receptor F4)
- TM4SF19-DYNLT2B (TM4SF19-DYNLT2B readthrough (NMD candidate))
- DSC2 (desmocollin 2)
- TGM1 (transglutaminase 1)
- SH2D5 (SH2 domain containing 5)
- HEPHL1 (hephaestin like 1)
- KRT76 (keratin 76)
- KRT79 (keratin 79)
- SPRR2E (small proline rich protein 2E)
- PLD2 (phospholipase D2)
- EPGN (epithelial mitogen)
- KRT74 (keratin 74)
- CEACAM19 (CEA cell adhesion molecule 19)
- GJB2 (gap junction protein beta 2)
- FAM25C (family with sequence similarity 25 member C)
- CENPP (centromere protein P)
- KRT72 (keratin 72)
- NIPAL4 (NIPA like domain containing 4)
- RAET1E (retinoic acid early transcript 1E)
- ALOX12B (arachidonate 12-lipoxygenase, 12R type)
- CERS3 (ceramide synthase 3)
- LTB4R (leukotriene B4 receptor)
- COL17A1 (collagen type XVII alpha 1 chain)
- SPRR1B (small proline rich protein 1B)
- KRTDAP (keratinocyte differentiation associated protein)
- IVL (involucrin)
- LCE3A (late cornified envelope 3A)
- KRT75 (keratin 75)
- TMEM40 (transmembrane protein 40)

Gene set: LINC01398
